microRNA set: GO0031397 negative regulation of protein ubiquitination
Species: Mus musculus
Database: miEAA, miRWalk GO mature

microRNAs (20):
- mmu-miR-103-3p
- mmu-miR-107-3p
- mmu-miR-122-5p
- mmu-miR-136-5p
- mmu-miR-149-5p
- mmu-miR-15a-5p
- mmu-miR-17-5p
- mmu-miR-19b-3p
- mmu-miR-26a-5p
- mmu-miR-297a-5p
- mmu-miR-301b-3p
- mmu-miR-30e-5p
- mmu-miR-340-5p
- mmu-miR-34b-5p
- mmu-miR-362-5p
- mmu-miR-425-5p
- mmu-miR-541-5p
- mmu-miR-758-3p
- mmu-miR-7b-5p
- mmu-miR-9-5p
